SMG1P3 (Homo sapiens): relations recorded in curated interaction databases

SMG1P3 interacts with TRIM25 (BioGRID) [PMID 29117863]; VIRMA (BioGRID) [PMID 29507755].